Organism: Homo sapiens
Source: ChEA3 tissue library, muscle
Content: genes co-expressed with the factor in samples of this tissue

Co-expressed genes (300):
VEGFB, MAP1LC3A, CCDC106, TSR3, C11orf68, ABHD8, MCAT, CNPPD1, ZFYVE19, MAP2K2, SHARPIN, TMEM203, TOLLIP, AKT1S1, SDHAF1, CTF1, FBXL15, RFNG, CCDC107, CUEDC2, METTL26, UBALD1, CISD3, TPRG1L, REXO4,
SURF1, PAOX, DNPEP, TUSC2, CLPP, ZNF319, DNAJC4, SAC3D1, PPP2R5B, RABGGTA, MLST8, KPTN, HSPBP1, HMBS, ARL2, FIZ1, MPND, C16orf86, OCEL1, MYPOP, RRAGA, UBL7, TMUB1, BORCS6, EMC6,
GSK3A, ZNF358, NAXD, PMVK, MRPS34, MEPCE, POMGNT2, C1orf56, TBC1D25, BCKDK, UBXN1, SDR39U1, KIAA2013, ZNF579, ACTMAP, FAM234A, CHMP4B, LAMTOR1, ZNF575, ABHD14A, RNF208, MUL1, NAA80, ZNF524, POLR2E,
DOHH, ZNF787, RAB7A, NCBP2AS2, ADPRS, RXRB, PIP4P1, FLOT1, C8orf82, F8A1, HSF1, RAB11B, INTS15, METTL25B, POLR2J, AGPAT1, DGCR6L, ZFTRAF1, SLC2A4RG, NAPA, SSNA1, PEX14, ZFPL1, TST, ZFAND3,
VPS37C, TMED1, URM1, SCAND1, TSR2, SLC35A4, LSM10, TMEM187, THAP7, CCDC22, ZER1, CHMP6, ARL8A, TRAPPC6A, BTBD2, EEFSEC, MRPL43, SLC33A2, SPATA2, NR1H2, PSMB10, ANTKMT, TMEM177, SAT2, DNPH1,
PSMF1, BABAM1, TMEM205, MRPL12, MRPL2, COASY, CDIP1, FRS3, UCK1, PARS2, TMEM250, MOB2, TMEM109, DNAJC30, UBE2R2, FLYWCH2, SSU72, ZSWIM9, HRAS, TXN2, DHRS4, COMMD7, MRPS12, FASTK, SLC25A28,
GADD45GIP1, BCL7B, CCDC92, IDH3G, HGH1, EVI5L, FRAT1, TCEA2, AURKAIP1, MRPL4, FAM89B, DTNBP1, TNFSF12, PIGZ, CDK11B, TAF6, THEM6, WBP2, RNPEPL1, DCTN3, R3HDM4, DNAJB2, CPTP, EIF4EBP3, BCAT2,
SCAMP3, ZC3H3, PPP1R16A, SYNGR1, TMEM222, SPR, SLC25A38, RNF167, MED16, RAB24, MRPL10, ATP6V0C, CDKN2D, VPS28, SIRT3, PTGES2, ALKBH7, SPSB3, ING2, NT5M, ZNF865, EMD, CDC34, CHADL, CARD19,
RAB5IF, MRPL34, UBALD2, NHLRC1, PEX39, GPATCH3, RAB3A, RBM42, JTB, MAF1, DMAC2, PHF1, CITED4, LRP3, TIMM29, CIAO2B, NPRL3, BRI3, TMEM150A, ANKRD35, PRCC, RAB40C, HDAC11, ASB13, NRL,
QDPR, UQCC4, TMEM186, NUBP2, GTPBP6, IRF2BP1, TMEM42, SIRT4, ERI3, COMTD1, USF2, NFKBIL1, PEX11B, ISOC2, MICOS13, TESK1, PWWP2B, SGTA, SERPINB6, PIH1D1, CDPF1, MRPL38, MOSPD3, MRPS24, DEDD,
ZNF511, TEX261, TLE5, MIIP, PTPA, PKN1, C6orf136, FDX2, NELFB, GLI4, TSSC4, TAB1, PDAP1, MON1A, NEURL2, PRDX5, NSUN5, GDF1, BORCS8-MEF2B, DDX28, NUDT8, NDUFA8, ATG9A, AKR7A2, DLST,
NLRX1, MAP2K7, ZBTB45, TNIP2, ABHD17A, PGAP2, PXMP2, TMEM175, USP21, COPS7A, CLPTM1, CTDNEP1, LYRM9, POP7, MRM1, SLC66A2, OR7E47P, MAP3K10, POLR3GL, SH3BP5L, ICAM3, DECR2, SARS2, CHMP2A, ARAF

Transcription factor: THAP8 (THAP domain containing 8)
